# Synthesis of PIPs at the late endosome membrane

Organism: Rattus norvegicus
Source: Reactome, Enrichment Map gene sets
Note: members projected from human orthologs

Genes (10):
- Fig4 (FIG4 phosphoinositide 5-phosphatase)
- Mtm1 (myotubularin 1)
- Mtmr2 (myotubularin related protein 2)
- Mtmr4 (myotubularin related protein 4)
- Mtmr7 (myotubularin related protein 7)
- Pik3c2a (phosphatidylinositol-4-phosphate 3-kinase, catalytic subunit type 2 alpha)
- Pik3c3 (phosphatidylinositol 3-kinase, catalytic subunit type 3)
- Pik3r4 (phosphoinositide-3-kinase, regulatory subunit 4)
- Pikfyve (phosphoinositide kinase, FYVE-type zinc finger containing)
- Vac14 (VAC14 component of PIKFYVE complex)

Identifier: 10186061
